RNA polymerase II transcribes snRNA genes
Homo sapiens, Harmonizome dataset Reactome Pathways 2024

Link: https://reactome.org/PathwayBrowser/#/R-HSA-6807505
Set type: pathway
Association: protein-pathway associations from curated pathways
Measurement: association by literature curation

Genes (74):
- INTS1 (integrator complex subunit 1)
- INTS10 (integrator complex subunit 10)
- POLR2H (RNA polymerase II, I and III subunit H)
- INTS13 (integrator complex subunit 13)
- POLR2L (RNA polymerase II, I and III subunit L)
- SUPT5H (SPT5 homolog, DSIF elongation factor subunit)
- TAF9 (TATA-box binding protein associated factor 9)
- RPAP2 (RNA polymerase II associated protein 2)
- INTS12 (integrator complex subunit 12)
- INTS7 (integrator complex subunit 7)
- TAF13 (TATA-box binding protein associated factor 13)
- INTS11 (integrator complex subunit 11)
- TBP (TATA-box binding protein)
- TAF6 (TATA-box binding protein associated factor 6)
- SUPT4H1 (SPT4 homolog, DSIF elongation factor subunit)
- GTF2F2 (general transcription factor IIF subunit 2)
- PHAX (phosphorylated adaptor for RNA export)
- GTF2F1 (general transcription factor IIF subunit 1)
- TAF8 (TATA-box binding protein associated factor 8)
- POLR2F (RNA polymerase II, I and III subunit F)
- SNAPC2 (small nuclear RNA activating complex polypeptide 2)
- SNAPC3 (small nuclear RNA activating complex polypeptide 3)
- SP1 (Sp1 transcription factor)
- GTF2A2 (general transcription factor IIA subunit 2)
- POLR2K (RNA polymerase II, I and III subunit K)
- GTF2A1 (general transcription factor IIA subunit 1)
- POU2F1 (POU class 2 homeobox 1)
- CDK7 (cyclin dependent kinase 7)
- PCF11 (PCF11 cleavage and polyadenylation factor subunit)
- NCBP1 (nuclear cap binding protein subunit 1)
- GTF2E1 (general transcription factor IIE subunit 1)
- ZNF143 (zinc finger protein 143)
- POLR2B (RNA polymerase II subunit B)
- SNAPC4 (small nuclear RNA activating complex polypeptide 4)
- ZC3H8 (zinc finger CCCH-type containing 8)
- INTS14 (integrator complex subunit 14)
- CCNK (cyclin K)
- CCNT1 (cyclin T1)
- POLR2G (RNA polymerase II subunit G)
- RPRD1A (regulation of nuclear pre-mRNA domain containing 1A)
- SNAPC5 (small nuclear RNA activating complex polypeptide 5)
- POU2F2 (POU class 2 homeobox 2)
- INTS3 (integrator complex subunit 3)
- ICE1 (interactor of little elongation complex ELL subunit 1)
- RPRD2 (regulation of nuclear pre-mRNA domain containing 2)
- INTS6 (integrator complex subunit 6)
- INTS9 (integrator complex subunit 9)
- CCNT2 (cyclin T2)
- GTF2B (general transcription factor IIB)
- SNAPC1 (small nuclear RNA activating complex polypeptide 1)
- POLR2I (RNA polymerase II subunit I)
- ELL2 (elongation factor for RNA polymerase II 2)
- INTS5 (integrator complex subunit 5)
- INTS2 (integrator complex subunit 2)
- NABP1 (nucleic acid binding protein 1)
- TAF5 (TATA-box binding protein associated factor 5)
- POLR2J (RNA polymerase II subunit J)
- ICE2 (interactor of little elongation complex ELL subunit 2)
- ELL3 (elongation factor for RNA polymerase II 3)
- NCBP2 (nuclear cap binding protein subunit 2)
- ELL (elongation factor for RNA polymerase II)
- POLR2C (RNA polymerase II subunit C)
- POLR2D (RNA polymerase II subunit D)
- SRRT (serrate, RNA effector molecule)
- GTF2E2 (general transcription factor IIE subunit 2)
- SSU72 (SSU72 homolog, RNA polymerase II CTD phosphatase)
- INTS8 (integrator complex subunit 8)
- POLR2E (RNA polymerase II, I and III subunit E)
- CDK9 (cyclin dependent kinase 9)
- RPRD1B (regulation of nuclear pre-mRNA domain containing 1B)
- TAF11 (TATA-box binding protein associated factor 11)
- POLR2A (RNA polymerase II subunit A)
- NABP2 (nucleic acid binding protein 2)
- INTS4 (integrator complex subunit 4)
